GO term: potassium ion transmembrane transport
Species: Gallus gallus
Database: Gene Ontology annotations
Description: A process in which a potassium ion is transported from one side of a membrane to the other.
Identifier: GO:0071805
Synonyms: potassium ion membrane transport
Parent terms: is a potassium ion transport; is a monoatomic cation transmembrane transport
Child terms with annotated genes: potassium ion export across plasma membrane (9); mitochondrial potassium ion transmembrane transport (3); potassium ion import across plasma membrane (25)
Aspect: biological process
Evidence codes: IBA biological aspect of ancestor; IEA electronic annotation; ISS sequence or structural similarity

Genes annotated directly (3):
- KCNAB1 (potassium voltage-gated channel subfamily A member regulatory beta subunit 1): involved in, ISS
- KCNT1 (potassium sodium-activated channel subfamily T member 1): involved in, IBA; IEA; ISS
- TMEM175 (transmembrane protein 175): involved in, IEA; ISS

Genes annotated directly: involved in, IBA; IEA (18):
KCNU1, KCNH1, SLC9A9, PKD2L1, KCNH2, KCNQ1, KCNB1, HCN1, KCNQ2, KCND2, SLC12A7, KCNA1, KCNQ3, HCN4, HCN2, KCNQ5, KCNN3, KCNN1

Genes annotated directly: involved in, IEA; IBA (14):
KCNK3, KCNK15, KCNK12, KCNK17, KCNK18, TMEM38A, KCNK4, TMEM38B, KCNK2, KCNK10, KCNK13, KCNK5, KCNK16, KCNK7

Genes annotated directly: involved in, IEA (48):
- A0A8V0YJ84
- A0A8V0ZVR1
- A0A8V1A2M7
- A0A8V1AG44
- ABCB8 (ATP binding cassette subfamily B member 8)
- ABCC8 (ATP binding cassette subfamily C member 8)
- ABCC9 (ATP binding cassette subfamily C member 9)
- AQP1 (aquaporin 1)
- ATP1A1 (ATPase Na+/K+ transporting subunit alpha 1)
- ATP1B3 (ATPase Na+/K+ transporting subunit beta 3)
- CNGA2 (cyclic nucleotide gated channel subunit alpha 2)
- CNGA3 (cyclic nucleotide gated channel alpha 3)
- DHRS3 (dehydrogenase/reductase 3)
- KCNA2 (potassium voltage-gated channel subfamily A member 2)
- KCNA4 (potassium voltage-gated channel subfamily A member 4)
- KCNAB2 (potassium voltage-gated channel subfamily A regulatory beta subunit 2)
- KCND3 (potassium voltage-gated channel subfamily D member 3)
- KCNE1 (potassium voltage-gated channel subfamily E regulatory subunit 1)
- KCNE2 (potassium voltage-gated channel subfamily E regulatory subunit 2)
- KCNH7 (potassium voltage-gated channel subfamily H member 7)
- KCNIP2 (potassium voltage-gated channel interacting protein 2)
- KCNJ11 (potassium inwardly rectifying channel subfamily J member 11)
- KCNJ15 (potassium inwardly rectifying channel subfamily J member 15)
- KCNJ2 (Potassium inwardly rectifying channel subfamily J member 2)
- KCNJ6 (potassium inwardly rectifying channel subfamily J member 6)
- KCNJ8 (Potassium inwardly rectifying channel subfamily J member 8)
- KCNK9 (potassium two pore domain channel subfamily K member 9)
- KCNMB1 (potassium calcium-activated channel subfamily M regulatory beta subunit 1)
- KCNMB2 (potassium calcium-activated channel subfamily M regulatory beta subunit 2)
- KCNMB4 (potassium calcium-activated channel subfamily M regulatory beta subunit 4)
- KCNV1 (potassium voltage-gated channel modifier subfamily V member 1)
- LETM1 (leucine zipper and EF-hand containing transmembrane protein 1)
- LRRC26 (leucine rich repeat containing 26)
- LRRC52 (leucine rich repeat containing 52)
- LRRC55 (leucine rich repeat containing 55)
- LRTM2 (leucine rich repeats and transmembrane domains 2)
- P2RX7 (purinergic receptor P2X 7)
- SLC1A3 (solute carrier family 1 member 3)
- SLC24A1 (solute carrier family 24 member 1)
- SLC24A2 (solute carrier family 24 member 2)
- SLC24A3 (solute carrier family 24 member 3)
- SLC24A4 (solute carrier family 24 member 4)
- SLC24A5 (solute carrier family 24 member 5)
- SNAP25 (synaptosome associated protein 25)
- TMCO3 (transmembrane and coiled-coil domains 3)
- TMEM43 (transmembrane protein 43)
- TRPM5 (transient receptor potential cation channel, subfamily M, member 5)
- WNK4 (WNK lysine deficient protein kinase 4)

Genes annotated directly: involved in, IBA (40):
- HCN3 (hyperpolarization activated cyclic nucleotide gated potassium channel 3)
- KCNA10 (potassium voltage-gated channel subfamily A member 10)
- KCNA3 (potassium voltage-gated channel subfamily A member 3)
- KCNA6 (potassium voltage-gated channel subfamily A member 6)
- KCNB2 (potassium voltage-gated channel subfamily B member 2)
- KCNC1 (potassium voltage-gated channel subfamily C member 1)
- KCNC2 (potassium voltage-gated channel subfamily C member 2)
- KCNC4 (potassium voltage-gated channel, Shaw-related subfamily, member 4)
- KCNF1 (potassium voltage-gated channel modifier subfamily F member 1)
- KCNG1 (potassium voltage-gated channel modifier subfamily G member 1)
- KCNG2 (potassium voltage-gated channel modifier subfamily G member 2)
- KCNG3 (potassium voltage-gated channel modifier subfamily G member 3)
- KCNG4 (potassium voltage-gated channel modifier subfamily G member 4)
- KCNH5 (potassium voltage-gated channel subfamily H member 5)
- KCNH6 (potassium voltage-gated channel subfamily H member 6)
- KCNH8 (potassium voltage-gated channel subfamily H member 8)
- KCNMA1 (potassium calcium-activated channel subfamily M alpha 1)
- KCNN2 (potassium calcium-activated channel subfamily N member 2)
- KCNQ4 (potassium voltage-gated channel subfamily Q member 4)
- KCNS1 (potassium voltage-gated channel modifier subfamily S member 1)
- KCNS2 (potassium voltage-gated channel modifier subfamily S member 2)
- KCNS3 (potassium voltage-gated channel modifier subfamily S member 3)
- KCNT2 (potassium sodium-activated channel subfamily T member 2)
- KCNV2 (potassium voltage-gated channel modifier subfamily V member 2)
- LOC107055327 (potassium voltage-gated channel subfamily V member 2-like)
- LOC422276 (sodium/hydrogen exchanger 2-like)
- SLC12A1 (solute carrier family 12 member 1)
- SLC12A2 (solute carrier family 12 member 2)
- SLC12A3 (solute carrier family 12 member 3)
- SLC12A4 (solute carrier family 12 member 4)
- SLC12A5 (solute carrier family 12 (potassium/chloride transporter), member 5)
- SLC12A8 (solute carrier family 12 member 8)
- SLC12A9 (solute carrier family 12 member 9)
- SLC9A2 (solute carrier family 9 member A2)
- SLC9A3 (solute carrier family 9 member A3)
- SLC9A4 (solute carrier family 9 member A4)
- SLC9A5 (solute carrier family 9 member A5)
- SLC9A6 (solute carrier family 9 member A6)
- SLC9A7 (solute carrier family 9 member A7)
- SLC9A8 (solute carrier family 9 member A8)

Further genes annotated to more specific terms (17):
KCNJ16, ATP1A2, KCNJ13, LOC429785, ATP1B1, KCNJ5, KCNE5, KCNJ3, ATP1A3, KCNJ1, KCNE4, LOC428244, GHITM, KCNE3, KCNJ12, KCNJ4, ATP12A
